Organism: Homo sapiens
Source: DGIdb

Targets (4):
- MAPK1 (mitogen-activated protein kinase 1): DTC
- JUN (Jun proto-oncogene, AP-1 transcription factor subunit): DTC
- KCNH2 (potassium voltage-gated channel subfamily H member 2): DTC
- HRH1 (histamine receptor H1): inhibitor; ChEMBL

Compound: DIPHENHYDRAMINE HYDROCHLORIDE
